# PD083570

Organism: Homo sapiens
Source: Probes & Drugs

Targets (4):
- AURKB (aurora kinase B): biochemical pActivity 6.13
- CYP3A4 (cytochrome P450 family 3 subfamily A member 4): biochemical pActivity 6.48
- INCENP (inner centromere protein): biochemical pActivity 6.13
- TTK (TTK protein kinase): biochemical pActivity 8.66
